Disease: retinitis pigmentosa 12
Species: Mus musculus
Database: Alliance of Genome Resources disease annotations
Description: A retinitis pigmentosa that has material basis in mutation in the CRB1 gene on chromosome 1q31.3.
Identifier: DOID:0110358
Synonyms: retinitis pigmentosa with or without paraarteriolar preservation of retinal pigment epithelium; RP12; RP WITH OR WITHOUT PPRPE; RP WITH OR WITHOUT PRESERVED PARAARTERIOLE RETINAL PIGMENT EPITHELIUM
Parent terms: is a autosomal recessive disease; is a retinitis pigmentosa
Evidence codes: IEA electronic annotation; TAS traceable author statement

Associated genes (2):
- Crb1 (crumbs family member 1, photoreceptor morphogenesis associated): implicated via orthology, IEA based on CRB1 (Hsa), crb (Dme) | implicated, TAS PMID:17234588
- Crb2 (crumbs family member 2): implicated via orthology, IEA based on crb (Dme)
